Organism: Homo sapiens
Source: Comparative Toxicogenomics Database

Therapeutic target genes (4):
- MERTK (MER proto-oncogene, tyrosine kinase): PMID 19028587
- PLAT (plasminogen activator, tissue type): PMID 1899825, 19415734, 2123154, 3105914, 3122266
- CAT (catalase): PMID 2510358
- PLAU (plasminogen activator, urokinase): PMID 1098216, 11041470, 4430106, 4884574, 9038699

Marker or mechanism genes (10):
- TBXA2R (thromboxane A2 receptor): PMID 7740511
- THBD (thrombomodulin): PMID 7811989
- FGA (fibrinogen alpha chain): PMID 10910940
- XDH (xanthine dehydrogenase): PMID 2510358
- PLAT (plasminogen activator, tissue type): PMID 1899825, 19415734, 2123154, 3105914, 3122266
- DAB2IP (DAB2 interacting protein): PMID 20622881
- PLAU (plasminogen activator, urokinase): PMID 1098216, 11041470, 4430106, 4884574, 9038699
- KLKB1 (kallikrein B1): PMID 25339356
- MTHFR (methylenetetrahydrofolate reductase): PMID 19123085
- EPO (erythropoietin): PMID 12670338

Disease: Pulmonary Embolism
Identifier: MESH:D011655
